Structure: brain floor plate
Species: Mus musculus
Database: Alliance of Genome Resources curated wild-type expression
Identifier: EMAPA:32676
Parent terms: is a floor plate; part of brain
Aspect: anatomical structure

Genes expressed here (10):
- Col2a1 (collagen, type II, alpha 1): (TS20, RNA in situ) PMID:1297453
- Dmd (dystrophin, muscular dystrophy): (TS17, knock-in reporter) PMID:9626497; (TS20, RNA in situ) PMID:7987307
- Fgf8 (fibroblast growth factor 8): (TS17, RNA in situ) PMID:17509151; (TS21, RNA in situ) PMID:17509151; 1 more
- Fstl1 (follistatin-like 1): (TS20, RNA in situ) PMID:17129766
- Plpp3 (phospholipid phosphatase 3): (TS18, knock-in reporter) PMID:19123136
- Shh (sonic hedgehog signaling molecule): (TS17, RNA in situ) PMID:41253813; (TS23, RNA in situ) PMID:10208743; 1 more
- Slit3 (slit guidance ligand 3): (TS19, RNA in situ) PMID:10349621
- Sp8 (trans-acting transcription factor 8): (TS17, RNA in situ) PMID:17509151; (TS19, RNA in situ) PMID:17509151
- Spred2 (sprouty-related EVH1 domain containing 2): (TS19, knock-in reporter) PMID:20882678
- Wnt5b (WNT family member 5B): (TS19, RNA in situ) PMID:18364260
